Organism: Rattus norvegicus
Source: Gene Ontology annotations
Aspect: biological process
Evidence codes: ISO sequence orthology; ISS sequence or structural similarity

Genes annotated directly (1):
- Pdgfa (platelet derived growth factor subunit A): acts upstream of or within, ISO | involved in, ISS

GO term: regulation of branching involved in salivary gland morphogenesis by epithelial-mesenchymal signaling
Any process that modulates the rate, frequency, or extent of salivary gland branching as a result of the transfer of information from the epithelial cells to the mesenchymal cells of the salivary gland.
Identifier: GO:0060683
Synonyms: regulation of branching involved in salivary gland morphogenesis by epithelial-mesenchymal signalling
Parent terms: is a epithelial-mesenchymal cell signaling; is a regulation of branching involved in salivary gland morphogenesis
